regulation of protein localization to cilium
Homo sapiens, Harmonizome dataset GO Biological Process Annotations 2025

Any process that modulates the frequency, rate or extent of protein localization to cilium. (Gene Ontology, GO_1903564)

Link: http://amigo.geneontology.org/amigo/term/GO:1903564
Set type: biological process
Association: gene-biological process associations from curated gene annotations
Measurement: association by literature curation

Genes (8):
- CROCC (ciliary rootlet coiled-coil, rootletin)
- CCDC88A (coiled-coil and HOOK domain protein 88A)
- ENTR1 (endosome associated trafficking regulator 1)
- GSK3B (glycogen synthase kinase 3 beta)
- GDI2 (GDP dissociation inhibitor 2)
- CCDC66 (coiled-coil domain containing 66)
- LZTFL1 (leucine zipper transcription factor like 1)
- DRC4 (dynein regulatory complex subunit 4)
